Organism: Mus musculus
Source: miEAA, MNDR mature

microRNAs (1):
mmu-miR-29c-3p

microRNA set: liver carcinoma
